Gene set: lymphomaleukemia
Species: Homo sapiens
Database: Harmonizome dataset GeneRIF Biological Term Annotations
Set type: biological term
Association: gene-biological term associations from literature-supported statements describing functions of genes
Measurement: association by literature curation

Genes (13):
AKT1, BCL2, CDKN1B, CDKN2B, IL2RA, IL2RB, IL2RG, IL5, LMO1, MIR16-1, MLANA, MYC, TPM3
